Organism: Homo sapiens
Source: ChEA3 tissue library, upper GI
Content: genes co-expressed with the factor in samples of this tissue

Co-expressed genes (300):
SLC7A5P1, TUBBP6, CTA-215D11.4, RP11-215D10.1, ATP6V0E1P2, RP5-901A4.4, EIF1P5, RP11-536C10.20, COX4I1P1, RPL19P13, YBX1P10, RP11-29H23.7, CTD-2184D3.1, RP1-145M24.1, DUTP1, RPS3AP4, RPL5P32, AC138645.2, RP11-213G2.5, AREL1, RP11-356M20.1, CSNK1A1P1, HMGB3P27, RP11-221H10.2, EIF3FP3,
HMGB1P17, RP11-124D2.1, RPS5P7, RPL21P65, CEP55, OFD1P6Y, SPESP1, HMGB3P4, EPHA6, SIGMAR1, FKBP10, RP1-130G2.1, ASB7, MTNAP1, UBAP1L, MYL5, AC083899.3, TMEM201, RP11-271K11.5, SUSD3, PIWIL3, HSP90B3P, MCM7, RPL3P12, FAM199X,
LSM14B, PPP1R10, RP11-5P18.10, PLAA, CTB-47B8.5, OPRK1, PAX7, INHA, TLX1, AC096582.9, PSPHP1, RPL12P19, RP5-961K14.1, EGFR, SCD, ABHD17AP4, KCNC2, AC018641.7, FASTKD3, ALX4, NKX1-2, KRT18P28, PPIAP9, HOXC13, SLC25A5P5,
HMX1, ALPP, CHCHD2, NEK2P4, KRT9, DEFB126, MTX1LP, POLD2P1, HOXD11, SSTR5, PLK1, MYBL2, HMGA1P8, SLC9A3P2, GTF2IP5, C1QL4, NUP188, VAX2, HOXD12, VAV2, CDC25B, COL17A1, LRRC42, EDA, CRYBB2,
GEMIN8P4, GJA3, MYOF, RP11-989E6.13, TIGD3, SRP9P1, HSPE1P3, XRCC6P2, CPA5, RANP1, EIF5A, ECEL1P2, RP11-146E13.5, WNT7B, DUSP5P1, INTS13, TEX19, FOXM1, AL021546.6, GDI2, ALG1L6P, SUMF2, NOB1, TPX2, DDX27,
SLC3A2, HOXC10, RP11-262H14.5, RP4-641G12.4, HTR6, RP3-323B6.1, CDH3, RP11-216L13.21, RPUSD1, ANXA2P1, NUTM2F, PGAM1, RPSAP76, EEF1A2, PKM, TSSK6, IQCJ-SCHIP1, MRPL24, ESPNL, ULBP3, CCT5, HDGF, KLK14, RANGAP1, PSPH,
SPANXD, SSU72L5, PUDP, OR7C2, ANKRD63, CHST10, RP11-500M8.7, CHCHD2P2, KRT8P14, WNT3A, SLC29A3, RP11-57B24.1, LAPTM4B, RP11-571M6.15, OXCT2, LHX3, CCT6A, CTC-308K20.3, ALKAL2, SSU72L2, ANLN, OLR1, PRIM1, VOPP1, RP11-603B24.2,
NOLC1, HNRNPA1P26, AHCY, KRT74, HSPD1, CYCSP39, RP11-540B6.2, YBX1P2, RECQL4, HOXC9, CHCHD2P8, HOXD13, FGFR2, RP11-108O10.8, UBQLN4P1, EN1, ENTR1, RP11-458F8.1, KRT85, AC090945.1, PXN, HNRNPA3P12, EIF4H, PADI3, TAS2R38,
FAM201B, PDIA3, HERC5, RP11-565P22.6, LY6E, NCAPD2, PSAT1, SNAPIN, FAM53A, WNT8B, SPANXA1, SPANXA2, POPDC3, RP11-761N21.2, SAPCD2, YWHAZP2, MTND3P22, HSP90AB1, AC078899.1, KPNA2, FASN, TFDP1, KCNK12, ATP5F1B, GRK7,
APOBEC3B, BNIP3P11, RP11-550F7.1, RP11-34P13.16, EMX1, AJUBA, ZNF488, ST13P4, CTB-52I2.4, NUCLEOLIN, ARTN, MCM4, MET, POTEF, KLK6, TRIT1, KRT8P5, FIBCD1, SUPT16H, ZNF697, CSE1L, ADRA1B, FSCN1, KRT8P23, ST13P13,
IFNL1, KRT8P13, TNNT1, ALPG, LMNB1, GAPDH, SNTA1, EEF1A1P16, XRCC6, CS, KCNJ5-AS1, HNRNPK, IRAK1, NECAB2, RP11-61N20.3, ACTL8, VSX2, HCN3, NOP2, YBX1, RPN2, HNRNPA1P59, CCT5P2, TSR1, OAS3,
G6PD, CTD-2033A16.2, MSN, WNT10A, RPL9P29, LDHA, PFN1, UGT1A6, TSSK5P, WT1, YWHAG, AC002985.3, GAPDHP65, EIF5AP4, ANAPC1, GAPDHP58, RPS26P28, ZNF572, CCDC187, GOT2, ST13P12, DARS2, TCOF1, RP11-390G14.1, IRX2-DT

Transcription factor: PITX3 (paired like homeodomain 3)
